Follicular adenoma
Homo sapiens, Enrichr library DisGeNET

Set type: genes associated with a disease
Resource: https://www.disgenet.org

Genes (135):
CHEK2, HLA-DRB6, SDC2, HGF, TP53BP1, GJA1, TPT1, NR4A1, CD68, MIR497, GJB1, SLC19A1, ALOX5, ATP2A3, PRDX1, TAS2R38, TFF3, AIP, CTNNB1, BCL2, E2F1, PCNA, TSHR, MMP7, WT1,
PTMA, KRAS, MIR142, MT-CO2, FOSL1, GDF15, APC, CDKN2A, CDKN1A, DPEP1, TSPO, PTCH1, DIO1, RUNX2, MT1G, NRAS, BCAM, PPARG, MIR146B, NTHL1, PLK1, MMP14, MMP2, ABCG2, AQP4,
PDGFB, RASSF10, MIR345, MIR126, ATP2B3, PIN1, MIR191, CCND1, PTGS2, TP53, LGALS3, S100A4, PCSK2, CYP1B1, CCND2, NF1, MMP1, SRF, CAT, CCL15, MUC2, NME1, PHB1, TRPM7, MMP9,
H2AX, HRAS, PRDX6, ASH1L, CPAP, PDCD4, KMT2A, HT, QPRT, BRAF, CBX1, PRL, MIR144, BCL2L1, HPSE, KCNJ5, ERBB2, PTCH2, HLA-DRB9, RASSF2, TPO, BSG, ECM1, ADAT2, TERT,
CSNK1G2, HSPG2, CDKN2B, ASAH1, TXNRD1, IGF1, PTEN, CD74, MT1M, HIPK2, FXYD5, MIR21, TCN2, GAPDH, RAB23, LOC105369230, CCDC6, SEC14L2, SELL, MTRR, GRP, FGFR2, F9, CACNA1D, SUZ12,
SSTR2, PAX8, ACTB, ATP1A1, AMACR, SPAG9, SELENOP, MIR425, RET, VHL
